# urinary bladder epithelium

Organism: Homo sapiens
Source: TISSUES (Jensen lab), knowledge channel; confidence from 1 to 5
Aspect: BrendaTissueOBO

Genes annotated directly: confidence 4, UniProtKB-RC (5):
UPK1B, LYPD3, P3H4, PSCA, UPK3A

Identifier: BTO:0001694
Parent terms: part of urinary bladder
